# regulation of T cell chemotaxis

Organism: Mus musculus
Source: Gene Ontology annotations
Aspect: biological process
Evidence codes: IDA direct assay; IEA electronic annotation; ISO sequence orthology

Any process that modulates the rate, frequency or extent of T cell chemotaxis. T cell chemotaxis is the directed movement of a T cell in response to an external stimulus.

Genes annotated directly (1):
- Cxcl10 (C-X-C motif chemokine ligand 10): involved in, IEA; ISO

Shown not to apply (1):
- Lgals9 (lectin, galactose binding, soluble 9): involved in, IDA PMID:21670307

Further genes annotated to more specific terms (15):
Ccl21a, Ccr7, Ccr2, Ccl27a, Adam10, Wnk1, Cxcl13, Oxsr1, Xcl1, Stk39, Tmem102, Tnfsf14, Adam17, Wnt5a, Ccl5

Identifier: GO:0010819
Parent terms: is a regulation of lymphocyte chemotaxis; is a regulation of T cell migration
Regulates: regulates T cell chemotaxis
Child terms with annotated genes: positive regulation of T cell chemotaxis (15)
